# PMC8481886-Table 1.xlsx-A Subsets-Adipose Tissue MSC MSC

Organism: Homo sapiens
Source: Enrichr library Rummagene transcription factors
Set type: gene sets mined from supplementary tables of open-access papers
Resource: https://rummagene.com/

Genes (25):
- TSHZ2 (teashirt zinc finger homeobox 2)
- HOXB3 (homeobox B3)
- PRG4 (proteoglycan 4)
- WNT2 (Wnt family member 2)
- MMP3 (matrix metallopeptidase 3)
- COL15A1 (collagen type XV alpha 1 chain)
- MASP1 (MBL associated serine protease 1)
- SCAMP5 (secretory carrier membrane protein 5)
- NTNG1 (netrin G1)
- FAM180A (family with sequence similarity 180 member A)
- RORA (RAR related orphan receptor A)
- MICAL2 (microtubule associated monooxygenase, calponin and LIM domain containing 2)
- IL13RA2 (interleukin 13 receptor subunit alpha 2)
- SYBU (syntabulin)
- EBF2 (EBF transcription factor 2)
- PTGIR (prostaglandin I2 receptor)
- HOXB4 (homeobox B4)
- KAT6B (lysine acetyltransferase 6B)
- PDE1A (phosphodiesterase 1A)
- SORCS2 (sortilin related VPS10 domain containing receptor 2)
- FAM149A (family with sequence similarity 149 member A)
- GAS7 (growth arrest specific 7)
- OLFM1 (olfactomedin 1)
- CHAC1 (ChaC glutathione specific gamma-glutamylcyclotransferase 1)
- CNIH3 (cornichon family AMPA receptor auxiliary protein 3)

Study: PMC8481886
